# EGLN2 (egl-9 family hypoxia inducible factor 2) (part 3 of 3)

Organism: Homo sapiens
Source: TFLink, small- and large-scale evidence

Targets, continued:
SEC14L1 ARHGEF37 RPS8 TSR3 DNAH2 CASR MARCHF10 BATF ZNF506 NCOA7 CSGALNACT2 C8orf44 PRPF38A GPS2 SORL1 ZNF321P SKA2 TRIB2 SCN4A RCN1 TMEM223 MRPL36 FRS2 WDR45B ZNF669
MRPL43 TICAM2 PMAIP1 GOSR1 BBS10 MPC1 MYD88 MIMS2 RCSD1 VWA1 UBIAD1 TRIM35 USP49 NFATC2IP MANEA PALM3 THSD8 TRMT10A AQP6 ARTN TBC1D17 TBR1 SLC35E1 DHX9 CCDC169
ZNF687 ZNF281 NDRG3 LSG1 ARHGEF16 DDIT4 IDNK GABPB1 SAT1 TWF2 IKBKB SLC12A2 MSH2 FAM117A TUBB4A C5AR2 TCIRG1 NEDD1 PURB RELL1 ARSA FBXO28 MAPRE3 ADIPOR1 TUBG2
CARMIL3 C1QL1 IKBIP LRCH4 GGA1 COMMD3-BMI1 HMGCLL1 IGF2BP2 RBM28 SAP130 PNPO CCDC66 ARMC7 FGFR3 CREB5 NAA40 TMC3 WDR48 NDUFS8 XPO6 SH3BGRL2 TTC9 GNG12 MRPL3 DDX31
MTOR ZBTB47 C19orf44 SLC44A3 PDE8A NME5 COL13A1 TLCD4-RWDD3 PPP1R7 ZIC2 CD302 ZNF655 ANKRD40CL MLXIP GLO1 PPP1R37 WASF3 EMC6 MAPK10 ELOB ESRP2 ARL14EPL GTSF1 MOSMO TRIP4
DNAH3 APRT MRM2 B3GAT3 GSX1 SESN1 CALCOCO2 WWC1 HUWE1 FGL2 FAM161B RBPMS ULK3 DNM2 ZNF83 MAN1C1 PRPF38B PRRT3 RASGEF1A TSNAX TSPAN5 CCN1 AFG2B JARID2 ZNF30
ANKRD42 CCDC77 SLC7A11 RBMXL1 BRMS1L ZNF580 STK4 CLTA EMG1 CDC42 ADAMTSL5 MPP3 DCAF5 RASA2 NOCT NAT9 TBC1D8 KCNF1 ANGPT4 RWDD2A UBALD1 EPB41L5 MICU2 C2CD3 RAB30
TFRC PSPH KAT6A MAP3K3 ZBTB6 AP3M2 HSPG2 MPLKIP TNS4 AFTPH GLT6D1 RNASEH2A SOCS3 CYP2U1 PEX6 MRPS18A NPC1 SLIT3 SIGMAR1 GLS2 ZNF639 THBS2 CEP85 TADA3 MYORG
MYC TPMT HSBP1 ABCD2 CAND1 PARP4 ZNF587B ACSF2 DNAH6 MITD1 ZNF217 ABCF3 RBM33 UBE2M SLC9D1 NFU1 DRAM1 SEC23B GAA TMEM268 THOC1 PTPN14 CPSF7 PSAP ITGB4
DBT OTUD4 NDFIP2 MED6 MFSD2A RNF170 POC1B EML5 SLC38A12 PIWIL4 EIF4ENIF1 TIMM44 CHST9 INSYN2B HRH3 CLTB GTPBP8 TMX1 DCUN1D5 CYTH3 RNF180 RASL10B PLXNB2 APOOL ZNF563
HERC1 LYSMD1 PPP6C LUZP1 MFAP1 PAQR7 AVEN PABPC1L NBAS BMP2K TESK1 FBXO5 GDPD1 ELAPOR2 ZNF749 TCTN1 EML1 PDCD2 SCARA5 CENPS MAP2K5 NADK SPPL2B CASC3 ZNF2
ZNF20 BAMBI USP53 TMEM150C EFCAB8 B4GALT7 ZNF222 LYSMD4 FAM111A MINDY3 SBDS KHDRBS3 KLK10 TESK2 INPP4B FOXO1 ISM1 SH3RF3 ANKRD13C-DT DNAAF11 FMR1 SERTAD4 OR8G1 RRBP1 GATA3
DHX35 RSRP1 ZNF816 OPRL1 LCP1 ZNF160 CADM4 NENF EIF3H GET4 DNAAF8 TMEM120B PLD3 DPH7 C5orf22 ZNF823 PDHB SESN2 FBLN7 CDK2AP1 TUFM NOAZFP XPC CALM1 CDCP2
CDKL5 CCDC107 PSMC1 TGFA ARHGAP26 BRWD3 RCHY1 CARD19 TP73 XAGE2 LMO7DN ATP13A1 PRKCE WAC FRAT2 VAV2 DNPEP SARS2 RPRM NCAPD3 TUSC2 SOX7 CITED1 KXD1 MTIF2
IBTK RBM12B MAP9 RANBP6 TARS2 ENTPD6 PDCL3 ANKRD28 UBAC2 EBPL ACAD8 KRTAP5-10 SURF2 ZNF668 CIRSR SAT2 GABRQ AHCTF1 CLASP1 FOLR3 PPOX CCDC127 ZNF69 LMAN2 WSCD2
MTM1 ZFP37 METTL3 PRPS1 DAO BMS1 MAGOH ABHD15 PTGER2 SRSF11 MDH1B SLC25A27 RGS6 NEURL1B RXFP4 RAB8B PCYT1A VPS33A SPATA1 PTBP3 RAB9A PLXNB1 CRY2 ADAM8 EPHA3
ZNF805 RASSF8 ADGRB1 EML3 SNX8 PREB PLIN3 ARHGAP45 DLAT RBM3 CLTC SRP14 MAP2K3 SH2D4B CTU2 TEX10 AKIP1 IER5 ACER1 MTARC1 ZBED4 ATXN1L HAS2 ADRA2A GALE
G0S2 SDK1 KSR2 TMEM135 DDX50 ZNF862 CDCA7L HNRNPUL2-BSCL2 EFNB1 CHST15 PPP1CB MARS2 RBM11 DTHD1 NUDT14 LYN CNPPD1 MLKL PYROXD2 MAOA RIT1 MAP3K6 PHGDH PQBP1 PKNOX1
AURKB E2F6 CARD8 DPM3 EAPP TUT4 HSDL1 CCT3 RHAG BCL9L RAB6A RCCD1 MRGBP ZMYM4 PIN4 BIN3 VWA5B2 PPP6R2 SMARCA4 PSMB4 RABGGTA ARL6IP6 HNRNPM LRP3 ACBD7
NUP93 CMTM7 TAF1A TTC22 ST6GAL1 KLHL11 RABEP1 CDC42SE1 CARM1 LMNB1 OPHN1 POLDIP3 LYPLA2 UBQLN2 NIPSNAP3B ZNF649 RNASE7 KNTC1 NSMCE1 TMEM165 NDUFAF7 RAB11FIP4 METTL18 NFE2L1 MPP7
KRR1 NALF2 AFAP1 IGFBP4 ATRX LRIG3 PLXDC2 CRABP1 LEPROTL1 BLOC1S4 AASS PFKFB2 CENPO FAM8A1 STRADA CMAS PRMT7 PPP5D1P NBPF19 NAA20 KAT7 CD24 HACE1 UBE2W GSTM2
HAX1 LRP5L NTN1 TAF8 ASNSD1 RAB20 TERF2IP ABHD6 PIGBOS1 PIGT FASTKD1 ZMYND8 EIF2AK3 TFAP2C PHOSPHO2 PREPL TIA1 PTGER3 TRAV6 TBCCD1 ENO1 GARNL3 CXorf58 BATF2 PPM1J
MARCKSL1 LRRC28 SCAF1 FAM216A NUMA1 SWAP70 CASP2 VAPA LY6D USP41P RGS16 IL4R LAPTM4B MOCS1 NTHL1 GSK3B LRCH3 OR5J2 ZFAND3 ETNK2 TUBA4A METTL13 USP42 ARID4B PHF23
RINL RASL11B EGR1 CHRNA4 NFS1 MRPL15 SWSAP1 URGCP SCGB2B2 GOLT1B TNRC18 LDHA HMGN3 ARPIN SAV1 FANCC FAF2 DYNC1LI1 SH3RF2 ZRANB3 VGF CANT1 PPP1R36 PROSER2 SPTLC2
POMGNT2 IL20RA APEX2 LSM8 SANBR RPL6 TMEM134 FCF1 LTO1 KCNK6 CCDC110 SATB1 TNNC1 CLASRP SIRT3 ETV1 KLHDC7A SARAF POLR2K NOVA1 BCCIP TCAIM TCEAL8 AHI1 ISM2
MED25 GALK2 ZC3HC1 KLF3 ZNF692 LIG3 ADAMTS7 TMEM39A FAM161A SRD5A3 AURKAIP1 JAML MTRF1L SH3PXD2B USP19 ARAF NRARP KRT6A IMMP1L RPS29 RHBDD3 TTLL9 PRORP ATF2 SLC16A10
HELZ2 TEX261 BCAR3 BACH2 ULBP3 ZNF721 VMAC GOT2 AUNIP ADAP2 ECH1 STARD7 JMJD1C NXPE2 TMEM126B UBXN2A WFDC1 NVL CLDND1 ZNRF3 TBP TREX2 ENTR1 CDH3 NKAPD1
DLEU1 LMCD1 SSX2IP MGAT4A LTBP1 FBXO41 PXN PPIL6 RBAK ATP5MC1 H2AC7 ATP1B3 USP38 PPP1R3C ZNF841 ZNF778 IMP4 RNASEH1 LRRC2 TGFBI TMEM187 CEBPE ORC2 NRP2 CCNG2
PCDHB15 C5orf63 RAB19 FAM117B B3GLCT LARS2 ITGA2 VAX2 DNM1L LTAP1 TRNT1 TSLIG3C AMHR2 ZNF630 PARPBP METTL27 IL40 DPP3 EIF2B4 MRPS10 DNAJC2 ATP5MK AKAP8L UNK B3GNT3
DCAF7 GPAA1 C2orf92 UPK1A THNSL2 ZNF136 ERP29 URB1 TAF3 ZBTB26 MAPRE2 PPP1R16A CGGBP1 CENPK RAB3GAP1 ERG28 XK NBL1 DMTN STXBP2 LRP4 H2AX HOXD10 SNX16 WASHC5
KIF4A PEBP4 TADA1 DHRS12 TACR1 ENC1 MAP3K4 NHLRC3 PEX11A ING2 CCDC170 TRMT5 SMPD3 RAD54B DLX4 HPCAL1 GTF3C3 FAM78A POFUT4 PHACTR2 SIRT1 AAMDC ABHD1 TRMT61B SNAI3
C3orf38 BNIP3 DENND5A C4BPB SPAG9 ZNF394 CCDC186 ZFYVE27 PDZD2 TMEM67 TMED7 DENND1A MAVS STARD5 SETMAR NUP205 NSUN2 ZNF641 C18orf32 ABCA7 LRP10 EIPR1 MFSD12 TIAL1 PPIP5K2
GMPPA ATPAF2 AVPR2 XYLB C10orf143 SELENOS ZNF586 MYO1B PPIB RTL8C LRRC73 MOSPD3 DSCR8 GALNS POLR1D VNN1 STX6 SBNO2 CCDC92 PGM2L1 PLEKHG3 IARS1 LARS1 PEBP1 CCDC146
SLC37A3 RPS16 UBALD2 POGK ANKHD1 ZNF285 KYAT1 PRLHR VMA12 KANSL1L ANOS1 TYW5 CCNO PDGFRL LCTL TRIM41 SMAD6 CTBS ATP9A ZDHHC5 ZNF439 WDR20 TSHZ2 IKZF2 ERCC4
ZNF169 EIF3B AGPAT3 MAP2K7 CFAP221 GZF1 SLC35G1 DNAAF9 ZNF385A KICS2 BAHD1 FBXO6 PSMD11 INTS13 FUCA1 TLL2 MCM6 RAC2 DCAF13 IP6K1 DYNLL1 ANAPC2 CAPZB UBE2T MAN1A2
ZC3H12A MYOM3 CCR3 DOCK4 ARHGEF17 HJURP CTAGE1 RGS2 PSENEN STXBP1 COPS9 NRDC SART3 LONP1 UPF3B HMGN4 TNFSF10 IL6R NSD3 ZSCAN31 FRMD8 CTDSP1 APBA3 RIPK4 ABI1
DDX10 EIF2D HSPB6 SLC31A2 OGDH PARP14 DUSP28 PCDHA12 KPNA6 SLC25A25 TPM4 TRIP11 XRCC3 GEMIN7 ST13 SEMA4F ZXDC ANAPC5 SH3GL1 R3HDM1 ZNF318 BCDIN3D BICRA SOX12 DCXR
MAGOHB LRSAM1 WHAMM AEBP2 U2AF2 APPL2 ATP6V1A TRAV13-2 DCLRE1B METTL8 NET1 ACIN1 POLI PTDSS2 ARID1B DGCR6L ZNF485 CNOT6 ZNF776 VXN FAM241A ZNF260 DNAJC30 PAN3 CHIC2
RASD2 MSTO1 PDCD11 ZFYVE21 APBB2 SPIN4 TP53BP2 NT5C3A H2AC18 SNAPC3 BHLHE40 MTG2 XPNPEP3 FUBP1 BCAS3 RPL27 KCNN3 NAP1L1 RAPGEF1 PFDN4 SLC25A16 HAPLN1 SYT8 ZNF511 ARHGAP12
RBKS NACA CNOT11 ESD PRMT9 CKS1B SYTL1 ARL4C ATRN CLBA1 NRF1 MAPK1IP1L MT1B SETD1A SPIRE2 ATP6V1G1 YBX2 PALB2 G3BP1 CDS2 KIAA0040 RANBP3 ITM2B APBB1IP BAIAP3
MYCL ZNF781 LRIF1 WDSUB1 TYMS PCSK5 FAM76A WDR7 SLFN12 C8orf33 ZNF697 RNASEK-C17orf49 P3H1 CCNC BCL2L10 MVB12A EPN1 ADGB RPS2 SUMF2 EPB41 TULP1 LUC7L2 CPSF4L ZSCAN1
PNRC1 EEF1A1 MDP1 TRMO RHOB IER2 DACT3 LUC7L DCDC2 TRIM37 SPAG5 IFT56 CC2D1A TMEM61 C1QTNF2 IMMT CFAP300 GPRC5B MIS12 SEC24C CST9 SKI FAXDC2 H2AC21 PPP4R1
PIK3C2B PPP1R13L ERCC2 UBE2R2 ZNF404 PRNP STEAP4 DNASE1 THOC7 CCNA2 LRRN1 TMEM243 ATG10 CEACAM5 KCNB1 SNAI1 DAB1 ZNF736 CDCA3 ATG13 SMAD7 CRACD FLRT3 GAPDH UBXN4
SLC25A30 ELN ACBD3 ZNF346 SGF29 ATG4A TEAD4 PRDX2 AMPD3 DCP2 CTBP2 UBL4A CLIC4 MEMO1 C18orf54 VEZT HOXA6 GCKR STUB1 ERBB4 ELMO3 SLC25A17 AMN TBC1D9B DNAJC18
JAKMIP1 ZNF19 MLEC BMF PRR15 LAPTM4A TUFT1 MED21 C2CD4C CHEK2 UTS2R CERS5 KCNK5 ASPM OLFML3 PDE12 TRIM5 WDR91 TIMM17A TOR1AIP2 POMK ITGA3 MAPKBP1 CLPS RAPGEF3
PLA2G12A CAMSAP1 UBTD2 PHC3 CCDC50 CBLB SRM MLH3 POC1B-GALNT4 ZC3HAV1L CDK17 TOPORS KDM4B CCDC38 PASK MOB3C PRDM1 MSRB2 RALGPS1 HMGCL SEM1 RPL28 SUPT7L FTCDNL1 HAPSTR1
PEDS1 PFKM L2HGDH C17orf113 SPTB KLK8 QPCTL SLC22A11 RAB5A ADAMTS14 MRPS28 GNB1 PELI1 ZSCAN2 CREB1 DIPK1B ACTR2 WDR93 BIRC6 ZC2HC1A GPR3 MYOC KCTD9 GLCE MTDH
TIMM8B SOWAHD RB1 FHAD1 NOL12 NR2C2 ARAP2 DOCK3 MUTYH KDM3B ESR2 RTN2 ZFAND5 UCHL3 TGIF2-RAB5IF C20orf203 PUM3 BAG1 COPS7A NDUFV1 STOX1 TFG IFTAP ZBTB10 SAP30BP
OLFML2A KCNJ11 ABHD13 TUBA1B MCTP2 PCGF5 MDM2 KIF19 ADGRG6 IFT88 TNNI3K COX11 ALDH9A1 PDIA4 CASK DHCR7 SERTAD1 ACTR3B FECH MTRFR RAB5C C5orf34 CTTN UQCRC2 NFIX
RAB1B SLC25A22 MAT1A TRAPPC5 LYPD4 POMT2 PGAP4 PSMD7 EDEM1 C19orf73 TRIM24 PAN2 TOX4 RAB11FIP5 DYNC2I1 CD276 ZNF461 HCAR1 YARS1 TOMM5 ST3GAL6 PTGER4 DNAJB1 LRAT DPP8
NOP10 HBP1 PRKN THBS1 PEX1 OGFOD3 SLC22A23 ZNF581 THRB MCIDAS DLL4 STK38 SNX1 TXNDC11 ALKBH6 RBM45 CENPI UFM1 SETD9 LDAH MFN2 DCTPP1 IQSEC2 PAQR4 COQ5
ARHGAP42 CNOT10 MT2A USF1 IRF2 SPRY1 DNAJC1 UPF1 CPS1 LRATD2 MAP3K1 FUT4 GLYATL3 FKBP1A MBLAC2 TRIP6 HDIP1 SUPT6H PPP3CA ANKMY2 ACADS PIP5KL1 ING1 ZNF678 AVPR1A
CDKN2B ANKRD16 ZYX EIF3A PNKD FDX1 S100A8 TAS1R1 SMIM7 RBBP4 SNRPN SCNM1 ADRA2C CKAP2L MIMS1 ACP6 MX1 ADM2 B4GAT1 RAB34 MRPL39 DGLUCY GNG3 PHC2 TMEM225
KIF5B PCDHGA7 GARS1 RRP15 ESPL1 MRPL12 TMEM248 HECTD4 UBR1 UBE4B TNIP2 CLASP2 ZBTB8A DCAKD SNX13 PIGL NELFB SLC30A9 EPHX1 ATXN2L RERGL RPS6KA4 ZNF205 UBFD1 HS6ST3
CYP4F22 RUNDC3A ZNF43 METTL2A PLA2G3 BRAP TSC22D2 ILK MTRES1 ZNF397 EFNB3 PKIB TMEM167B PCMTD1 ZNF266 CWF19L1 TARDBP NEK7 LLPH COX14 PPP1R15B ITSN2 AJUBA DPCD MRPS2
IRF2BPL DVL3 BCL2L12 ZNF771 ZNF773 UBA2 MMP24OS AGBL4 HS6ST1 MFGE8 CBFA2T2 GRN ACTA2 ELFN2 IFT57 EIF2AK2 AK9 CCDC3 COMTD1 RAB8A METTL25 SGO1 PLS1 XPO7 FBXO10
AP4B1 MRPL30 SLC27A5 TNFRSF1A EXOC8 SLC25A15 STARD3 FGFR1OP2 MKRN2 SDHAF1 CLSPN XAB2 ITPR3 XRRA1 YIPF1 CWC15 KMT2D ST8SIA6 ADISSP KRTDAP ISG15 RTBDN ACTR8 CMTR2 CELF1
H2AC4 LYSMD3 RSAD2 SOCS5 TOMM22 EIF5B C2orf42 USHBP1 FOXJ2 GCSH PPP1R3D AFMID SLF2 SLC27A2 SFMBT1 HESX1 PTPRS MRPS7 TEAD1 SS18L2 LTBP2 RPL18 FGF8 KCNC4 STIL
OSGIN2 RBM46 GLRA1 PRPF3 FGFRL1 MRPS26 H1-5 TSR1 NIBAN1 LMX1B JAG1 TOPBP1 ARHGEF19 CEP95 KLHL20 RHEB CPSF2 ZC3H6 SETD1B TIMMDC1 LRRC8E SLC8A2 UNC93B1 RAMP1 ATR
CDC123 H1-2 PDGFC GREB1L PINX1 CDC42BPB C1RL GNPDA1 SP7 GLYATL1 DGCR2 IRX2-DT EPHA1 WDR62 CCR2 GLYR1 TMPRSS4 LYPLAL1 CYREN DNAI3 ZNF202 PRKCQ AHCYL2 CDC23 GPX3
TTC27 KBTBD7 SEC22C FAM131A HCN2 GFM2 PTPN18 ETFDH ENDOD1 AANAT TAF1C CENPS-CORT MRPL32 SNRPA DICER1 CARNMT1 KDELR1 CTSC CHURC1-FNTB MYEOV C16orf46 PHKG1 PCDH7 PLPP4 SEC31A
OMA1 EEFSEC RALGDS EFHD2 ARPC5 ZGPAT FHIP1B CSF3 SNX19 SLC35A5 WASL FBXO22 STIMATE YPEL1 SUPT20H LIMK2 IPO11 STPG2 LRRC1 SPSB2 VPS33B FBXO31 TGOLN2 LASP1 CASKIN2
ZNF350 SH3GLB1 ELOVL1 PGBD2 TMEM78 MEF2D PLXNA2 C2orf81 KLHDC3 NUP133 ZBED8L GCDH SNX15 SHC1 PLCH1 FSBP ABT1 PCLO TARS1 TIGD7 TRMT11 DYNC1I2 DEXI VAPB RABEPK
VPS50 MON1B RAP1GAP2 BRD4 ZNF551 SEPTIN8 RPS6 CENPU ADCY6 MXD4 CLSTN2 SEC24A DUS1L JPT2 TMEM175 RFC2 PPP4R2 TMEM120A DERL2 ABL1 CABP7 ABCA5 SIK2 OSGEP ORAI3
TBC1D1 HDAC4 CEP295 ENSA VPS28 TTC39C SGO2 SGTA ZMIZ1 SBF1 MT1X CREB3L2 PPP1R26 GAD2 ZC3HAV1 ZNF665 TBX6 PPP2R3A ZNF138 AKAP1 CACNA1F CTNNBL1 CEP83 CFAP57 GFER
PYROXD1 INPP5E KIF2A MLYCD SNX22 CD46 STMP1 POM121L2 APBA1 SYNJ2 PLIN1 EFTUD2 RHPN1 ZNF70 NOL6 KDM5A CADPS MEIS2 APOLD1 DEF6 YME1L1 LSM1 UAP1L1 WDR90 MOB1A
HYDIN PABIR1 MEX3D TMEM87A CD300LG DDHD1 MMS19 NEMF C4orf36 CD63 RAB3A CFAP73 ADCY9 ANKRD63 GANC GTPBP1 CFAP20DC NDUFAB1 LSM10 PPM1L DEPDC4 SLC23A1 YIPF7 HNRNPA1 GUCA2B
TMEM65 PKHD1 CCDC148 PLCG2 TNFRSF21 ACTL6B HM13 ZNF250 EOGT TSPAN3 MSANTD4 CHRM3 APMAP HSPA14 GOLGA7 NUDCD1 E2F4 SULF2 VPS4A CCDC88A FOXQ1 CEP290 KIF1B FANK1 TMEM45B
VSIR LETM1 CLDN6 FPGT FZD1 CCAR2 SNX29 PELO PHPT1 AOPEP CCDC102A DLGAP5 C1orf21 FBXO34 RBBP8NL EFCAB12 IGF2R PIEZO1 CBLN3 CCDC194 CHRNG ZNF195 SRP68 RTTN C5AR1
RPL7A NLN GALNT10 C11orf91 NUDT4B PARD6G TMEM127 HPS3 ATRAID BTG1 DPAGT1 IQCC OSBPL6 EIF3G RPUSD4 AFG3L2 CEP68 HAUS1 GOLM2 DNAJB11 FNDC3A LRP6 SFT2D1 IKBKG SULT6B1
RAD23B VMA22 UBE3A GTF2A2 ZNF562 RPS6KC1 TUSC1 METAP2 MAG FLAD1 RAP1GDS1 RTN4RL1 LCLAT1 TSLIG3A MZT2A GPR37L1 MED10 PHF6 SNF8 PKN2 MDK TMEM54 RCC2 C3orf52 BTAF1
NOL3 EFR3A CRBN ZNF646 OR14A16 ETS2 TTC31 OTUD7B RPS6KA5 RPL10L ARPIN-AP3S2 LEMD3 RGS7BP HSPB2-C11orf52 XKRX HOMER1 PEX11B GPR160 TCOF1 MRPL42 TULP2 LMOD1 SPATA2L PTPN1 WDR3
RTEL1-TNFRSF6B FAM168B UBE2G1 RPP30 POLRMT ARL5A ZNF703 ERGIC3 PRIM1 CYP2R1 ZNF408 LGALS3 PPCDC DNAJB14 NELFCD SLC36A4 UTP23 BCAM PDCD2L HTT ZNF274 NUDC SPATA2 TCF15 MRPL54
CSNK2A2 DNTTIP1 PDHA1 RHOH WFDC6 FAM78B NME2 ATXN7 RRM2 TIGD4 PRDM4 VPS29 TRPC4 ZBTB35 HTR1A RUNDC1 NUDT17 CD58 TBX10 CIMIP5 ACAD9 SP3 ATP6V1E2 TIGD2 UBE2V2
CD59 CEP15 ERFL DNMT3B ATOH1 SAFB2 PADI2 C3orf80 CAPG IMMP2L STK32C KCNQ3 SHC3 CNIH4 PANK1 MAD2L1 PMS2 ATL2 SLC9A9 CASP9 DCAF10 INTS9 PDE10A PBX3 FASTKD4
HYAL2 IPPK HACD2 UBXN1 RANGAP1 MAMSTR PCBP4 CDC50A ELOVL3 OR13G1 GGT7 SLC9A4 VPS35L GAS2 LRR1 PCDH17 ENG SNAI2 LZIC DRAXIN PPP1R12B UBE2V1 INTS1 ARL16 PNPT1
HASPIN ENTPD2 KRT13 SEC14L5 KIFC3 MCM3 FMC1 C11orf24 MED20 CMYA5 PLAA RXYLT1 ANKRD13D SLC9A2 UCP2 USP3 CACNA1G CYB5R1 SDHAF4 MARCHF5 CALM2 RIPK1 AGR3 C2orf15 MTA2
BBS12 ZNF324B DTYMK KIAA1549 CYP1A1 ORC1 HPS1 PIGN RBM18 EPGN PHKA1 SPINT2 ERAP1 SH2D6 DENND6B SLC30A6 ZBTB7A ZKSCAN8 RSPO1 CD248 CCDC138 ISCA2 MYCBP2 POLR2M INTS4
KSR1 NOP14 PLA2G4B TSEN15 DLG4 ZNF45 MTMR11 RHOD ZNF418 RGL3 FGD6 AUP1 YARS2 MTHFD2 RARRES1 OSMR LDHC UBL5 MYH10 GTF2IRD1 ZNF611 ADSS2 HBD EPPK1 NAA60
PSTK ITGA11 SSBP4 GIGYF2 ATP6V1C1 PPP2R1B HPS5 PFDN1 TRAIP RFPL2 PBX4 ORMDL3 SLC25A14 CCBE1 METTL16 ISCU NDUFA2 WDFY1 CAPN14 PTRH1 MINDY2 FZD5 NDUFAF8 APLF EIF2AK1
TUBA8 IL7R NRIP1 TJAP1 FOXS1 CD164 MBD3L1 PSMC4 ZNF236 SLC39A2 WBP2NL ACD GPR137 RTKN2 DLST SMCHD1 RFK RNF213 GLB1L ZNF605 RIN1 UQCC5 RBM42 TMEM9B CCT6B
PI4KB RPS6KB1 ZNF747 VEGFB PEX26 PHLDA3 TNRC6B ZCCHC24 HMGN5 PLPP1 BRI3 HMG20B ATP7A AOC2 KYAT3 CBY1 ACHE KAT14 HJV ZNF57 H2AZ1 ISY1 USP48 VIRMA MYBBP1A
SPECC1L NEGR1 UPF3A RNF122 EDEM2 FBXL13 OGT PIGM PMM1 PCSK1 KATNB1 ZNF10 GRIK4 PTGFRN TLR3 CDH24 COMMD7 ARID3B TAF6 NABP2 NPRL2 DTNA MIS18A SIX2 ZFPL1
NPR1 MFSD8 CSRNP2 DCAF15 CFAP43 SLC39A6 RFNG GRPEL2 ADA SART1 CCDC71L CCDC177 SMC2 ASDURF IDO1 ABCC5 SKIC8 CRIPAK TET1 ARPC5L SPICE1 DDB2 SYPL2 COX7C PMS1
COX18 DUSP4 SMG6 CNDP2 PTPMT1 ZNF146 TFF3 RNF24 SCGB2A2 MELK TTLL7 CDC27 VPS54 UGP2 NR1H2 PGAM2 CHUK CACNG4 TMEM231 ACKR2 TOGARAM1 ZNF287 SDSL ELAC1 RAB13
ZNF480 ALG2 TEN1 NOA1 FHIP2B MTMR9 COG2 RWDD4 RBM15 DTWD2 DAZAP1 SRF FAHD2A CLTCL1 TRIM62 PDCD4 RLF ADGRF1 PCDHGB3 ZAR1L SIRT6 SCYL2 ACTL8 GTF2I CDK3
TTC14 GOLGA7B DDX25 GGCT ATG3 JDP2 SLURP2 H2AC11 LMTK2 RNGTT TESMIN KBTBD6 MKRN1 NDUFA9 RAD21 EFHC1 SLC29A3 PTGES3L RNF32 TSR2 ZNHIT6 USP1 ANAPC4 L3MBTL1 CASP7
ZNF620 ITGA6 GRAMD1A ACADSB IL12B ZNF503 SLC5A3 LRRC8B WTIP RTRAF ITK GRK6 PEX5L ZNF793 CAAP1 TRIM33 CLPX ATP5ME CLEC2B FERMT3 TIMM29 ITPKA THAP1 IDH3B TAF7
AARS1 EPHA6 DSCR4 TMEM132B ECT2 C19orf33 FCGRT MED13L SELENOW RFWD3 CCDC83 PEPD MEIS1 SLC26A6 RBMS3 MIOS KRIT1 IVL BRI3BP FOSB MISP3 B4GALT5 ANKIB1 SIRT4 RNF223
NDUFAF5 CEMP1 CTNND1 PTPDC1 PAFAH1B1 CDH22 PC EXOC5 C6orf120 HACD1 CADPS2 PGP ORAI1 KIAA0513 RDX TMED5 STIMATE-MUSTN1 FAT2 C6orf141 PRADC1 DZIP3 EGLN2 C8orf76 TEF SLC39A11
ZMAT5 RPS10-NUDT3 CREG2 BCL6B EIF4H PTPN4 TMEM92 SPRED2 SOX13 FGFR1 XRCC6 FBXO4 DGCR8 POLR2D AMD1 LPCAT2 NCOA2 LCN8 MRPL47 SEPTIN2 GFOD1 CDK2 PXMP4 MRPL22 GLIPR1L1
SPATA24 STXBP4 GALNT6 FAM193B SLX9 TOP2A EMC3 KCTD10 TTC33 ARL4D CAVIN2 STXBP5 PPARA SDHC NIM1K EYA2 ARL2 ENDOG GRIN3B IDUA DHODH ADAT3 IVNS1ABP POMT1 UBE2F
RGS20 ADAT1 BATF3 ZBTB1 CNTLN ROPN1L RBM17 ART5 ANKS3 PSD QDPR DNAJB5 PCBD2 MAML1 RAB23 FAAP20 UACA CLDN4 ZNF25 MRPS12 CTNS CPOX DAAM1 CPA2 RHBDF1
ADGRL1 TFCP2 TBC1D20 FSIP1 MORF4L2 FOXN2 ULK2 PDCD10 GSAP MOCS3 SEMA3F ADGRF2P TTC9C GMFB ALDH3A2 CCDC149 PPID KCNS2 SHMT1 APBB3 OGFOD2 HACL1 RTCB TRIM7 APPL1
PLPP6 SLC19A2 STAM2 LYNX1 CDC42BPA WNT1 SELENOH KPNA5 POT1 MTA3 FDXR NUP50 NXPH1 METTL5 ABCC10 CRPPA NAT10 TMTC4 VPS26B ALKBH8 RP9 GTF2H5 CCDC51 PBRM1 FBXW5
YLPM1 GORAB PPP2R5A COPZ1 IPO13 CARHSP1 SLC25A36 SNRK ACAD10 MS4A14 NDUFV2 SPATA20 KIF27 SDF2 KMT2E SLC1A4 POLM C2CD5 SERTAD3 STAP2 NECTIN2 TAF4 LOXHD1 QSER1 APBB1
EIF4G3 RAC1 RTKN HSP90AA1 VWA3B TALDO1 RPS25 ALCAM BRME1 FBXO15 TSPYL2 KIZ TMBIM1 ADM FSAF1 PADI4 CDC25A TTC7A EGR3 PRTG MC3R PPP1R8 ACVR1B FRYL GLIS3
SIGIRR BACE2 GNE ZNF585A ACAA2 ACVR2A ADCK1 PDZK1 DBI ZNF148 KIAA0753 SUPT16H SLX4IP ELOVL4 SSH2 RPL36A-HNRNPH2 INPP5A NDST4 ESPN ACSL6 SCRT1 RNF208 VWA3A PDCL TMEM44
ZKSCAN3 PTCHD1 SLC35B4 ELL2 RIOK1 KCNMB2 DHX57 SOST SFPQ PIP SKP1 GABARAPL1 ZDHHC24 PDE1C MAPRE1 CACNA2D1 VWA5A EIF4E1B ENPP7 TPD52L2 TAOK2 HTRA1 GOLGA5 ATP8B2 CYTH2
FIP1L1 CYB561D1 MAN2B2 DYNLT1 UBE2D1 SGSM3 RPL17 ST3GAL4 C9orf72 CHCHD7 MPZL2 FA2H SNRPD1 VRK1 UBE2Q1 IGLV9-49 CBFB AHCY NECAP2 ARHGEF6 ING3 STK17A SH2B3 INO80 CDC45
APEX1 KIF12 HMCN1 GLRX3 DUSP22 SECISBP2 EAF1 CCDC106 SLC29A1 TERF1 DENND2D PLEKHH3 CEP70 ENHO PLEKHA2 TRMT61A RASA3 UBXN6 CFAP68 EDC3 SUN1 PABPN1 UBE2I GPKOW HEMK2
ENGASE TRAF5 RAB26 VGLL1 SYNCRIP CNGA1 POLR2L USP2 TMEM273 SRRT NUP214 CREBRF ACTR3 ENO4 GNG10 ACTR5 SMAD3 FIS1 SOS2 ARHGAP24 APOBEC3B REST VPS4B AGAP1 NRROS
UNC13B ANP32A RRP36 RBM4B SPAG1 ADARB2 CCNL2 KLHDC2 SLC35F5 ZNF462 SPATA19 PFDN2 SSB RABL6 CHSY3 TBK1 PEA15 OASL ITGB1 COMMD10 PLEKHH2 SLFN5 BRD8 ARL15 CDKN2D
TANK NFE2L2 ANGPT1 ZNF770 CPNE2 GATAD2A RBM39 CLIC3 SLC35F2 PIM1 RABEP2 MAP2K2 CMTR1 YES1 ARMC9 CYB5D2 RAB3D RNASEH2B KPNA4 YIPF4 IRF8 NANOS3 SLC9B1 AASDH AP5B1
FTL SOX2 C6orf52 GPR63 MYO18A PEAR1 ADGRE3 ZBTB25 PFN1 IL20 CDKL4 SF3A1 TGIF2 BICD1 SERINC3 EFL1 CEP170B FBXW9 AGMAT MAB21L4 PHOX2A PITX3 CCNI ATP5F1B ALYREF
HERC5 PIGO WDR54 ZNF502 RSPO2 PLEKHO2 PTPN23 LCOR CELSR3 UFSP1 OR4D2 WWC2 UBTF OXR1 ERO1A TMEM18 GPLD1 AP1S2 YIPF3 MNAT1 DTWD1 CNBP RPS12 SCAI RABIF
GEN1 ADI1 SPHK2 MTX3 RAD51AP1 FAM114A1 ZNF774 SETBP1 ZNF572 MARVELD3 TCEA1 ETNK1 TDRD10 SNW1 DFFB CD2AP SNX3 RAP2C SGK3 CETN3 CHDH PGM3 CBL MAB21L3 FAU
BLTP3A MRS2 SYCP2L BMPR1A PHETA2 MTAP SULF1 GRIN2D CIB2 BARD1 PPIF C4orf33 DNAJA1 ZNF101 TMUB2 TSPAN14 GLIPR1L2 TRAM2 TBC1D30 CRISPLD1 PLEKHA8 TSPYL1 AHSA2P ANKRD40 MICALL2
JUNB TEX55 ATXN3 SEZ6L2 UBB DNAJC21 ATP8B3 LONP2 RNF182 COMMD1 GDF1 S100A16 PNRC2 ZNF768 PGF HEPN1 SLC25A53 RFX8 ZC3H11A LTN1 GUCY1A2 ECHDC2 SEMA4D FXYD3 UBE2D3
PURA LPCAT3 LNX1 C12orf43 NLE1 HEXIM1 OSGEPL1 MTPN SAMTOR TMED2 CCAR1 COA6 HMGCR PRELP MATR3 DRC10 GRK2 MEAF6 SKAP1 EEF1AKMT4 SPATA17 H2BC17 RCN2 ZNF365 ZNF784
NEIL1 ADGRL2 BRIX1 DDX3X RNF40 ACBD6 CALCR MTREX MOK ZBED5 MAN1A1 KLHL2 NRG2 CRADD TMEM170B KCNG3 SEC24B KHSRP ARHGEF11 HGSNAT LIMD1 NCOA6 ZNF740 ST6GALNAC4 RPL26
RPL23A PTRH2 PCF11 GPATCH2 SEC23IP ADIRF USP9X SCARB1 LIPA CNOT7 ITPR1 AKR1B15 MID1IP1 TRAPPC4 CSNK1G3 CPAP RPGRIP1L DDX19A MYO10 SIM2 DSTYK ZNF347 TYW2 CNPY4 BACE1
TXNDC16 IRGQ SEPTIN10 D2HGDH PTAR1 ALG3 FAM24B ZDHHC7 LLGL1 ZKSCAN4 NICOL1 ZBTB43 NEFH NLK PNO1 GBA2 LEO1 C19orf47 SLC7A10 TBL2 CEP89 EVPLL METTL14 KCP EXD3
MCM9 CHORDC1 KLHL18 FRMPD1 STARD13 TRPT1 BLOC1S5 BRPF1 NCBP2AS2 PTTG1IP FANCB ICAM5 NUPR1 SLC20A1 CBR1 DEK PDZD8 PIR HOXC5 SCGB1D2 ZNF684 MTTP ZNF230 ATG16L2 PDF
VWDE LASP1NB PWWP3A VPS25 GPR156 LSR ATOSA TMEM128 SAE1 ULK1 RNF225 SPCS2 HTR5A CHIT1 ZFP1 HES4 ZNF638 MED16 ZNF680 DMAP1 RYBP SOX14 ZNF699 KCTD16 PPP1R14B
SLC29A2 NCMAP ACAP3 PROSER3 LIAT1 STYX SEMA3E SUGP2 KLHL9 ZNF569 ARL8B EVL RNF149 LDHD MPND WASHC3 ANP32B RPL13A G2E3 NKX3-1 ATP6V0B HLCS MAD2L1BP ZMPSTE24 ZNF713
ZPR1 HACD3 MED17 SEMA3G RMDN3 MCM2 POLR3A DRC2 BIRC3 HS3ST3B1 PITHD1 KIAA0319L FASTKD5 ZNF483 PRRT4 ZNHIT1 POLR3H SLC27A4 PRDM15 HAVCR2 RAB10 MND1 PNPLA8 SLC27A1 STX7
GHITM SCFD2 RBMX TRIM46 CTDSP2 NUDT16 TMEM141 EPG5 POGLUT2 LAMB3 INCA1 DHX8 PATZ1 SELL PIK3C3 NSUN6 MAPK8IP3 BRWD1 PPME1 MCL1 ARFGEF1 TMEM132A HOXC13 GPR146 KIAA0586
C3orf70 CNTN4 RPE LURAP1L RAB29 CDCA5 ARMH1 IFNAR1 ANXA7 GID4 HSPB9 MYLK TMED10 TTC23 DYNC2LI1 NCAPH UBL3 RPS3 DLX1 NXPE3 PAIP2B GPN2 LRRC8D ALKBH4 CD55
ORMDL1 MAP3K5 HDAC8 IL17RD STRAP RNF6 IRF1 SLC18A1 PEX13 NRN1 SLC25A20 TMEM242 TMC7 DHX29 KIF22 BNIP1 ASB7 MRPL55 CDC7 EPOR PTGR1 NCCRP1 RC3H1 CCR6 PDE7A
RTL8A ZNF843 NOPCHAP1 HARS2 REV3L PSMD4 RALGAPA1 AP3S2 PGAM1 CCDC7 GJB6 PDSS2 USF3 SYNE3 DERL1 MFN1 LRRC37B MAPK12 TMEM41A YPEL2 BRSK1 PDLIM1 SLC26A1 PRKCD ATP11B
FBH1 THOC5 ARRDC3 IL18 PHF20L1 MYPOP HAPLN3 BCAP31 RAB40B SNRPB IGFL4 SMG7 RXFP1 ZBTB7B RAB33B EDF1 MAP3K9 ACVR1 NCOR2 ARHGEF12 SHLD3 ZNF891 MNX1 TAF9B KCNAB2
PCDHGA12 P4HB CHAF1A EPRS1 UTP6 SLC6A9 SEC16A NUDT8 RTL8B HOXC12 PHKG2 ZNF619 SENP1 MED23 DMWD FUBP3 ATP6AP1 ERC1 BNIP3L KLHL35 EDEM3 NFYB ASS1 ARFIP2 HAUS3
POU2F3 NKRF ZW10 SP5 MVK CHRNA5 TIMM9 RFXAP PTCH2 ACY1 ALKBH7 LRFN4 CIART ARMC3 MZT1 CLCC1 THAP12 KHK SERPINE1 CCRL2 NUDCD3 SYCE2 ATP6V0A1 ECE2 HP
TUBB4B VAMP8 ZC3H11D STON2 ROR2 PRRT2 GPR101 FBXO36 KCNJ6 CX3CL1 SPOCD1 IFT52 CTH PRSS51 KIF18A DCAF6 OXCT1 PTPN9 LTV1 TMEM98 TMEM87B ZNF836 OSBPL11 PLD2 CCR1
MAPK8 TIMM10 INPP5B TMEM106A WNT9A DUSP3 DPH5 ULK4 NLGN2 RPS15A ARID5A DDX18 MCM3AP ALKAL2 SDC1 MTFR2 MTFMT NCK1 PLCD3 DRG2 MYO5A RAVER2 TTC1 JKAMP LHPP
GPATCH11 TMCO4 DNAH12 RHCG CNBD2 GNAI3 ANKRD33 KCTD6 HDGF HSD17B4 FMO5 KPNA3 SETDB2 RETSAT CCDC86 OLFML2B EIF4B BAG4 ZNF550 ABHD17A STARD3NL PCIF1 MTBP PACC1 IFT70B
TRERF1 HK2 STRIP2 ARPC3 ZFP3 BCO2 SRP54 KLHDC10 TCTN2 CAMLG RHCE RIF1 TMED9 ANKRD11 SDCBP NKTR WDR33 CIMAP3 ZNF607 TYSND1 MCTP1 CEBPZ BFSP1 KRTAP10-4 HSPA9
WBP1 TLCD4 FRY MESP1 TSTD1 LCMT1 APLN RAVER1 METTL21A XRN2 DEPDC1 ABCD4 ZNF367 BRD9 ERRFI1 TSHZ1 FRS3 GCAT TOR1A WDR43 SNAPC1 USPL1 RPL3L ABCC4 LYRM7
RNASE11 GSTM4 UBC ST3GAL2 NEK3 AJM1 PKIA TOR1B KMO CCDC85B OTUD6B CFAP298 ZZEF1 FBXL19 DOCK5 UBR5 EEA1 SLC39A3 PALM2AKAP2 IQGAP3 CRISP3 TMEM147 ABI3 ZNF516 TSPAN16
CDK5RAP1 TAF13 MED28 EZH2 MSL3 TBL3 CENPP KDM8 REPIN1 SELENOF GALNT1 FYCO1 ZNF829 BMP1 MICU1 SPCS3 ANKRD39 COPG2 H2AC6 SLC7A6 TTYH2 LHFPL5 CASTOR1 DDX59 TMEM266
OBSCN-AS1 LLGL2 YBEY ATF7-NPFF MSRB3 LETM2 MFSD6 PREX1 TMEM86A TAF6L RPP40 TCEANC2 NTPCR ISYNA1 SCARA3 GNAO1 PKMYT1 DMBT1 TMEM59 DNAJC12 ARF6 HEBP2 XPOT SAMD14 PLEKHM2
CERK JAGN1 RBM10 HEATR3 NHEJ1 FEZ1 SSH3 ZNF320 SZT2 RAPGEF6 OLFM3 PITRM1 RPL24 USP34 KIAA2013 ODAD3 SEC61B LYLDT1 BTN2A2 ARIH1 SAMD12 BSX MICAL3 PPIL1 YWHAZ
PRR36 GSTZ1 TMEM68 CDCA4 ENY2 MYL2 TDRD3 TSNAX-DISC1 RNF115 SIL1 KCNJ13 DHCR24 TREX1 VDAC1 SCAMP1 MAT2A SIVA1 ZNF526 CYB5D1 JOSD2 EFCAB14 DSCC1 BCL11B ARMC6 SAP30L
TEX14 ASH1L BTBD18 GLE1 DPH6 SNX14 ITPKC VKORC1L1 PRMT5 SRI DHX15 PDK4 ZC3H13 NHLRC4 WIPF2 TKT RANBP3L WDR74 WDR27 SH2D3A RCAN3 DOCK11 POP1 KCTD12 TRIM56
SMIM8 CCDC22 AKAP11 RHBDL2 TCF7L1 CAPN10 NQO1 ZNF566 RNF144B NDUFB7 METTL15 PURG RBM20 C14orf132 IPO9 SYT14 CCDC134 HMGN2 SNX5 INAFM1 AHSA1 IFT54 MRPL16
